Relations of Homo sapiens PRR23E in curated interaction databases, through Pathway Commons

PRR23E interacts with ROR2 (IntAct/BioGRID) [PMID 32296183].